# seryl-tRNA aminoacylation

Organism: Candida dubliniensis CD36
Source: Gene Ontology annotations
Aspect: biological process
Evidence codes: IEA electronic annotation

The process of coupling serine to seryl-tRNA, catalyzed by seryl-tRNA synthetase. The seryl-tRNA synthetase is a class-II synthetase. The activated amino acid is transferred to the 3'-OH group of a serine-accetping tRNA.

Genes annotated directly (1):
- CD36_60340 (putative serine--tRNA ligase): acts upstream of or within, IEA

Identifier: GO:0006434
Parent terms: is a tRNA aminoacylation for protein translation
